# Progesterone-receptor positive breast cancer

Organism: Homo sapiens
Source: miEAA, MNDR precursor

microRNAs (1):
- hsa-mir-208b
